Organism: Homo sapiens
Source: Enrichr library Rummagene signatures
Set type: gene sets mined from supplementary tables of open-access papers
Resource: https://rummagene.com/

Labelled down (13):
- ATF4 (activating transcription factor 4)
- BACH1 (BTB domain and CNC homolog 1)
- CCDC6 (coiled-coil domain containing 6)
- LEF1 (lymphoid enhancer binding factor 1)
- NF1 (neurofibromin 1)
- NFE2L1 (NFE2 like bZIP transcription factor 1)
- POU6F1 (POU class 6 homeobox 1)
- REST (RE1 silencing transcription factor)
- RREB1 (ras responsive element binding protein 1)
- SF1 (splicing factor 1)
- SPZ1 (spermatogenic leucine zipper 1)
- STAT5B (signal transducer and activator of transcription 5B)
- TCF3 (transcription factor 3)

Gene list: PMC4496176-oncotarget-06-8687-s003.xls-breast Down-Regulated-00260 Glycine Serine And Threonine Metabolism 18
Study: PMC4496176
